PERK-IN-4
Homo sapiens, Probes & Drugs

Targets (7):
- ABL1 (ABL proto-oncogene 1, non-receptor tyrosine kinase): inhibitor; biochemical pActivity 5.95
- IKBKE (inhibitor of nuclear factor kappa B kinase subunit epsilon): inhibitor; biochemical pActivity 5.91
- PIK3CD (phosphatidylinositol-4,5-bisphosphate 3-kinase catalytic subunit delta): inhibitor; biochemical pActivity 6.86
- EIF2AK3 (eukaryotic translation initiation factor 2 alpha kinase 3): inhibitor; biochemical pActivity 9.4
- MYLK2 (myosin light chain kinase 2): inhibitor; biochemical pActivity 6.15
- AKT2 (AKT serine/threonine kinase 2): inhibitor; biochemical pActivity 5.73
- ABL2 (ABL proto-oncogene 2, non-receptor tyrosine kinase): inhibitor; biochemical pActivity 6.19
